Bovine parvovirus 1: curated Gene Ontology annotations
Source: UniProt-GOA
Evidence codes: ISS sequence or structural similarity

A2-type glycerophospholipase activity (molecular function, GO:0004623)
- P07297 (Minor capsid protein VP1): enables, ISS

ATP hydrolysis activity (molecular function, GO:0016887)
- NS1 (Initiator protein NS1): enables, ISS

host cell cytoplasm (cellular component, GO:0030430)
- P07297: located in, ISS

host cell nucleus (cellular component, GO:0042025)
- P07297: located in, ISS
- NP1 (Non-structural protein NP-1): located in, ISS
- NS1: located in, ISS
